Relations of Homo sapiens DNAJA4 in curated interaction databases, through Pathway Commons

DNAJA4 interacts with AARSD1 (IntAct) [PMID 25036637]; ACTC1 (BioGRID) [PMID 30890647]; AGO2 (BioGRID) [PMID 25681748]; AHSA1 (BioGRID) [PMID 26344197]; AICDA (IntAct) [PMID 22085931]; BAG2 (BioGRID) [PMID 33957083]; BAG5 (BioGRID) [PMID 33957083]; BAG6 (IntAct/BioGRID) [PMID 26496610]; BANP (IntAct/BioGRID) [PMID 25416956]; BRCA1 (BioGRID) [PMID 26831064]; CAD (BioGRID) [PMID 26344197]; CALU (IntAct) [PMID 25036637]; CCT2 (BioGRID) [PMID 26344197]; CCT3 (BioGRID) [PMID 26344197]; CCT4 (BioGRID) [PMID 26344197]; CCT6A (BioGRID) [PMID 26344197]; CCT6B (BioGRID) [PMID 26344197]; DNAJA1 (IntAct/BioGRID) [PMID 25036637, 33957083, 33961781]; DNAJA2 (IntAct/BioGRID) [PMID 25036637, 33957083, 33961781]; DNAJB1 (BioGRID) [PMID 33957083]; DNAJC3 (BioGRID) [PMID 33957083]; DNAJC7 (BioGRID) [PMID 33957083]; EFTUD2 (BioGRID) [PMID 28515276]; EIF3I (IntAct/BioGRID) [PMID 26186194, 28514442]; ELOC (BioGRID) [PMID 33957083].
DNAJA4 interacts with ENDOG (IntAct/BioGRID) [PMID 25036637, 33957083]; ERG (BioGRID) [PMID 19940115]; FKBP8 (BioGRID) [PMID 33957083]; FZR1 (BioGRID) [PMID 33306668]; GPR45 (BioGRID) [PMID 33961781]; GRPEL1 (BioGRID) [PMID 26344197, 33957083]; HPSE (IntAct/BioGRID) [PMID 28514442, 33961781]; HSPA1A (BioGRID) [PMID 21231916, 33957083]; HSPA1B (BioGRID) [PMID 21231916, 33957083]; HSPA4 (BioGRID) [PMID 26344197]; HSPA4L (BioGRID) [PMID 26344197]; HSPA5 (BioGRID) [PMID 26344197]; HSPA6 (BioGRID) [PMID 21231916]; HSPA7 (BioGRID) [PMID 21231916, 33957083]; HSPA8 (BioGRID) [PMID 26344197]; HSPA9 (BioGRID) [PMID 26344197]; HSPH1 (BioGRID) [PMID 26344197]; HYOU1 (BioGRID) [PMID 26344197]; KPNA2 (BioGRID) [PMID 26344197]; L3MBTL1 (IntAct/BioGRID) [PMID 24981860]; MAPT (IntAct) [PMID 35063084]; MLF2 (BioGRID) [PMID 24981860]; MLLT11 (IntAct/BioGRID) [PMID 25036637]; MYORG (IntAct/BioGRID) [PMID 28514442, 33961781]; PRKAA2 (BioGRID) [PMID 31900314].
DNAJA4 interacts with PRKN (BioGRID) [PMID 35256949]; PRPS1 (IntAct/BioGRID) [PMID 25036637]; PSCA (BioGRID) [PMID 33961781]; PSMC2 (BioGRID) [PMID 26344197]; PSMC5 (BioGRID) [PMID 26344197]; PSMC6 (BioGRID) [PMID 26344197]; PSMD11 (BioGRID) [PMID 26344197]; PTGES3L-AARSD1 (IntAct) [PMID 25036637]; RADX (IntAct/BioGRID) [PMID 25036637]; RIPK4 (IntAct/BioGRID) [PMID 26972000]; SGTB (IntAct/BioGRID) [PMID 26496610]; SH3BP4 (IntAct/BioGRID) [PMID 18654987]; SORT1 (IntAct/BioGRID) [PMID 26496610]; SQSTM1 (BioGRID) [PMID 33545068]; SRP14 (BioGRID) [PMID 33957083]; STUB1 (BioGRID) [PMID 33957083]; SUGT1 (BioGRID) [PMID 33957083]; SYNCRIP (IntAct/BioGRID) [PMID 26496610]; TCTN2 (IntAct/BioGRID) [PMID 28514442, 33961781]; TIMM50 (IntAct/BioGRID) [PMID 25036637]; TIPRL (BioGRID) [PMID 24981860]; TRIM14 (BioGRID) [PMID 29053956]; TUBA1A (IntAct/BioGRID) [PMID 25036637]; TUBB (IntAct/BioGRID) [PMID 20360068, 33961781]; TUBB4A (IntAct/BioGRID) [PMID 25036637].
DNAJA4 interacts with TUBB6 (IntAct/BioGRID) [PMID 25036637, 33957083]; UBC (BioGRID) [PMID 16196087]; XPO1 (BioGRID) [PMID 26673895]; ZNF146 (BioGRID) [PMID 24981860]; ZRANB1 (BioGRID) [PMID 35944360].